Relations of Homo sapiens PQBP1 in curated interaction databases, through Pathway Commons

PQBP1 interacts with ANAPC10 (HPRD) [PMID 16055720]; ANK3 (BioGRID) [PMID 33961781]; APBB1 (BioGRID/HPRD) [PMID 16055720]; APP (BioGRID) [PMID 21832049]; AQR (IntAct/BioGRID) [PMID 22365833]; ATXN1 (IntAct/BioGRID/HPRD) [PMID 12062018, 32814053]; BCOR (BioGRID) [PMID 26687479]; BRD4 (BioGRID) [PMID 31239290, 32416067]; C5orf22 (BioGRID) [PMID 33961781]; C9orf78 (BioGRID) [PMID 35241646]; CELF1 (BioGRID) [PMID 29395067]; CEP164 (HPRD) [PMID 16055720]; CLTB (IntAct/HPRD) [PMID 16169070]; COPS7A (IntAct/BioGRID) [PMID 26496610]; CPSF6 (BioGRID) [PMID 33961781, 35271311]; CPSF7 (BioGRID) [PMID 34133714]; DDA1 (BioGRID) [PMID 37689310]; EEF1A1 (IntAct/BioGRID/HPRD) [PMID 16169070]; EFTUD2 (BioGRID) [PMID 28515276]; ERG28 (IntAct/BioGRID/HPRD) [PMID 16169070]; ESR1 (IntAct/BioGRID) [PMID 20348541, 31527615]; EWSR1 (BioGRID) [PMID 24999758]; EZH2 (BioGRID) [PMID 27634302]; GAS7 (HPRD) [PMID 16055720]; GDF3 (BioGRID) [PMID 33961781].
PQBP1 interacts with GOLGA2 (IntAct/BioGRID) [PMID 25416956, 26871637]; H3C1 (IntAct/BioGRID) [PMID 29568061]; H3C10 (IntAct/BioGRID) [PMID 29568061]; H3C11 (IntAct/BioGRID) [PMID 29568061]; H3C12 (IntAct/BioGRID) [PMID 29568061]; H3C2 (IntAct/BioGRID) [PMID 29568061]; H3C3 (IntAct/BioGRID) [PMID 29568061]; H3C4 (IntAct/BioGRID) [PMID 29568061]; H3C6 (IntAct/BioGRID) [PMID 29568061]; H3C7 (IntAct/BioGRID) [PMID 29568061]; H3C8 (IntAct/BioGRID) [PMID 29568061]; H4C1 (BioGRID) [PMID 30804502]; H4C11 (BioGRID) [PMID 30804502]; H4C12 (BioGRID) [PMID 30804502]; H4C13 (BioGRID) [PMID 30804502]; H4C14 (BioGRID) [PMID 30804502]; H4C15 (BioGRID) [PMID 30804502]; H4C16 (BioGRID) [PMID 30804502]; H4C2 (BioGRID) [PMID 30804502]; H4C3 (BioGRID) [PMID 30804502]; H4C4 (BioGRID) [PMID 30804502]; H4C5 (BioGRID) [PMID 30804502]; H4C6 (BioGRID) [PMID 30804502]; H4C8 (BioGRID) [PMID 30804502]; H4C9 (BioGRID) [PMID 30804502].
PQBP1 interacts with HEXD (HPRD) [PMID 16169070]; HNF4A (BIND) [PMID 14988562]; HNRNPH2 (IntAct/BioGRID) [PMID 22365833]; HTT (IntAct) [PMID 32814053]; IDH3G (BioGRID) [PMID 22939629]; ITCH (HPRD) [PMID 16055720]; LNX1 (BioGRID) [PMID 22889411]; LRIF1 (BioGRID/HPRD) [PMID 16169070]; LSM2 (BioGRID) [PMID 29395067]; LSM4 (BioGRID) [PMID 29395067]; LZTS2 (IntAct/BioGRID) [PMID 25416956, 26871637]; MAPRE1 (IntAct/BioGRID) [PMID 25416956, 32296183]; MED31 (IntAct/BioGRID/HPRD) [PMID 16169070]; MRPL53 (BioGRID) [PMID 22939629]; MRPS28 (BioGRID) [PMID 22939629]; MYC (BioGRID) [PMID 35013218]; MYCN (BioGRID) [PMID 35013218]; NDUFA7 (BioGRID) [PMID 22939629]; NEDD4 (HPRD) [PMID 16055720]; NUP43 (BioGRID) [PMID 37689310]; OBSL1 (BioGRID) [PMID 24711643]; PAXBP1 (BioGRID) [PMID 33961781]; PCGF1 (BioGRID) [PMID 26687479]; PDHA1 (IntAct/BioGRID) [PMID 29128334]; PIN1 (HPRD) [PMID 16055720].
PQBP1 interacts with PLEKHA5 (HPRD) [PMID 16055720]; POLR2A (BioGRID/HPRD) [PMID 12062018]; POU3F2 (BioGRID/HPRD) [PMID 10332029]; PPP1CA (IntAct/BioGRID) [PMID 27173435]; PPP1CB (IntAct/BioGRID) [PMID 27173435]; PPP1CC (IntAct/BioGRID) [PMID 27880917, 30344098]; PPP1R7 (IntAct/BioGRID) [PMID 27173435]; PRPF40A (HPRD) [PMID 16055720]; PRPF8 (BioGRID) [PMID 28515276]; RAB8A (IntAct/HPRD) [PMID 16169070]; RAF1 (BioGRID) [PMID 36244648]; RBM22 (BioGRID) [PMID 34133714]; RBM39 (BioGRID) [PMID 28302793, 35271311]; RBMS1 (BioGRID) [PMID 22939629]; RCVRN (IntAct/BioGRID/HPRD) [PMID 16713569]; RIDA (BioGRID) [PMID 22939629]; RIF1 (IntAct) [PMID 16169070]; RPS28 (BioGRID) [PMID 22939629]; RPS6KA6 (BioGRID) [PMID 22939629]; RRBP1 (BioGRID) [PMID 22939629]; RSRC1 (BioGRID) [PMID 33961781]; SAE1 (IntAct/BioGRID) [PMID 26496610]; SCO2 (BioGRID) [PMID 22939629]; SF3A1 (BioGRID) [PMID 35271311]; SF3A2 (IntAct/BioGRID) [PMID 17332742].
PQBP1 interacts with SFTPC (BioGRID) [PMID 19366705]; SLIRP (BioGRID) [PMID 22939629]; SMURF1 (HPRD) [PMID 16055720]; SNRNP40 (BioGRID) [PMID 37689310]; SNRPA (BioGRID) [PMID 35271311]; SNRPB (BioGRID) [PMID 35271311]; SNRPC (BioGRID) [PMID 35271311]; SRPRB (BioGRID) [PMID 22939629]; SSRP1 (BioGRID) [PMID 35271311]; STAU1 (BioGRID) [PMID 36232890]; SUGP1 (BioGRID) [PMID 22939629]; TERF2IP (BioGRID) [PMID 34079125]; TFIP11 (BioGRID) [PMID 33961781]; TIPARP (BioGRID) [PMID 35439318]; TLX3 (IntAct/BioGRID) [PMID 20211142]; TOP1 (BioGRID) [PMID 35271311]; TRIM67 (BioGRID) [PMID 36215168]; TUBB3 (HPRD) [PMID 16169070]; TXNL4A (BioGRID/HPRD) [PMID 10873650, 11054566, 34133714]; UBL4A (BioGRID) [PMID 22939629]; UBL5 (IntAct) [PMID 25092792]; VDAC3 (BioGRID) [PMID 22939629]; WBP11 (BIND/IntAct/BioGRID/HPRD) [PMID 10593949, 11054566, 16713569, 25416956, 26344197, 27314904 and 2 more]; WBP4 (HPRD) [PMID 16055720]; WDR77 (IntAct/BioGRID) [PMID 22365833].
PQBP1 interacts with WWOX (HPRD) [PMID 16055720]; ZC3H11A (BioGRID) [PMID 22939629]; ZC3H18 (BioGRID) [PMID 29298432]; ZRANB1 (BioGRID) [PMID 35944360].